Organism: Homo sapiens
Source: ChIP-Atlas target genes
Method: ChIP-seq peaks within 1 kb of the transcription start site, averaged over public experiments; at most 1,000 genes are listed

Genes ranked by mean peak score (1000):
NUDT13, IFRD2, PANK4, TMEM115, HIKESHI, DSTYK, TCEA2, IFTAP, FASTKD1, ORMDL3, TMTC3, CEP290, ST3GAL2, CLPB, DYNC1I2, NUDCD1, ZFYVE28, CFAP99, USP48, CRTC2, ZFYVE1, PAFAH2, SEL1L, DDX23, CHMP4B,
BOD1, CLEC16A, SCNM1, LYSMD1, AP2S1, CCP110, UCKL1, NOS3, TTC33, NPRL2, CYB561D2, CNOT1, PNKD, AAMP, DFFA, RPIA, TSC2, NTHL1, TSNAXIP1, RANBP10, BANP, TMEM101, COX7C, BUB1B, C19orf53,
UNK, RAB29, MED15, TFEB, UBQLN4, LAMTOR2, ZNF749, TMEM160, PHB1, PEMT, ZSCAN22, PPRC1, TMEM43, CHCHD4, MMACHC, CCDC163, NTAN1, GSPT1, CALR3, C19orf44, AHCYL2, WDPCP, MDH1, PDE6D, COPS7B,
NOP14, GRK4, CNPY2, WBP2, TOR1AIP1, CALCOCO1, VPS50, HEPACAM2, KBTBD6, DYNC2LI1, SMPD3, PSMD11, SYMPK, FOXA3, MAF1, ZNF169, ATP5F1D, PNPLA6, DPM3, SNX16, CTF1, ZNF337, WNK1, TBX6, CCDC146,
FAM222A, ELOC, PHF12, BTRC, ZNF225, UQCC4, BUB3, UBAC1, RABAC1, ZNF224, PRRG2, NOSIP, KBTBD7, LARS1, ZNF189, MRPL50, SNX17, EIF2B4, GATB, ZCCHC8, GTF2H4, SMARCAL1, CWC22, CTU1, TNFAIP1,
IFT20, VCPIP1, GALM, C8orf44-SGK3, TFPT, PRPF31, MRPL24, FEM1A, ZNF235, INVS, ERP44, UFSP2, PRCC, STAU1, ZNF268, ZNF420, TMEM59, PPP1R12B, MED27, MXI1, SLC35B4, SIRT2, NFKBIB, SLC38A7, EIF2S2,
FAM168A, TSSC4, SLC4A2, CDK5, TRAPPC3, CNIH4, TXNDC9, EIF5B, ZNF444, TMEM102, VIPAS39, AHSA1, THOC6, HCFC1R1, ZNF26, NEDD8-MDP1, NEDD8, GMPR2, LUC7L, RALBP1, AHCTF1, UBR2, WDR46, PFDN6, SYT5,
RETSAT, SYT3, ZDHHC14, KMT2B, RPS3, PPP6C, TMEM208, FBXL9P, SMUG1, NFKBIL1, ATP6V1G2, MORF4L1, ZNF554, INTS9, HMBOX1, FIS1, TTC13, PPP1R13L, RIC8B, CLP1, CCDC90B, ZNF230, SETMAR, HSPH1, THRAP3,
COMMD9, TMEM69, GPBP1L1, DNM1L, SOX6, C11orf58, C12orf43, SLC25A19, ZNF165, TIMM21, FBXO15, STK25, ZNF354B, ING3, GINS3, HSP90B1, ZNF774, C1orf159, ATG4C, SNX27, MED11, NCDN, KIAA0319L, TBL3, ZNF32,
RPP40, SLC35E2A, AURKAIP1, GPR108, CIAO2A, SCAF1, DESI2, ZNF354A, ZNF605, TMEM109, RAD51B, PHF13, BOLA1, WDR87, SIPA1L3, TPGS1, RPGRIP1L, FTO, GFUS, RPS6KB2, CDK8, MPI, CEP128, ZNF862, ZNF25,
ZNF56P, SUFU, ACTR1A, FBXO48, APLF, GAPVD1, ZNF419, CAND1, TMEM245, ATP5PO, SLC35E2B, RAB8B, TRAF7, DERL1, FBXO46, CHCHD3, CAPN10, VAPA, ZNF45, MICOS13, HSD11B1L, MAD2L1BP, GTPBP2, NUCB1, MAX,
NUP153, ZNF331, ZNF776, GEMIN6, MITF, FAM185A, IZUMO1, CACNG7, C19orf81, MGRN1, PANK3, ABCF2, LETM1, PPP1R12C, BABAM1, EHMT2, C2, NMT1, DCAKD, DDX49, COPE, RBL2, DNM1, CIZ1, SDCCAG8,
CEP170, PCM1, FYCO1, PHLPP1, IFRD1, ZFYVE19, DNAJC17, RPS7, LTA4H, GPANK1, CSNK2B, DHX33, GPT2, CXXC1, SLX4IP, MYBL1, ZNF529, EIF1B, INO80B, RNASEH2C, TM9SF4, STRIP1, RTEL1, CIAO3, BET1,
PABPC1, SIRT4, DDX47, ADSS2, SCAMP3, NOP53, CIC, PSMC4, KANSL1, SPECC1, VPS41, ZW10, QTRT2, LRWD1, CCDC191, ALKBH4, GDAP1, ZNF343, AP2M1, ZNF2, MED24, CCDC174, ZNF226, PTCD3, POLR1A,
SLC29A2, USP31, JOSD2, UTP11, NR6A1, PA2G4, ZNF211, RNASEH2A, CHCHD6, SPC25, RIDA, POP1, CTDP1, RAB30, RPL23A, ZNF436, SMIM13, VRK1, GPKOW, CMPK1, USP35, KCTD21, ZNF586, HBP1, ZC3H11A,
ATP5MF-PTCD1, ATP5MF, OSCAR, NDUFA3, ZNF417, C8orf76, TRAK2, STRADB, ZNF317, ZNF628, RPL8, SLC37A3, TOR2A, DUS3L, DMAC1, LCORL, FBXL19, LEMD2, TSACC, CCT3, MTRF1, WRAP73, LIN37, PIGU, SCRIB,
THYN1, ACAD8, AKIRIN2, NCLN, PPIL2, HSPA13, CDK5RAP2, SESN1, CEP57L1, FAM193A, METTL3, ZNF221, WASF1, CDC40, SEC11C, MRPS22, MTR, POLR1G, NR1H3, ACP2, TIMM13, MRPL54, APBA3, EXOC6B, METTL26,
VEZT, FGD6, ITPR1, BICD2, ZNF277, DOCK4, IPO7, PRR14, REXO2, RPS13, TERF2, ZNF17, PGM2L1, ZNF691, NUP107, ASXL1, ZNF527, ZNF324B, MRPL19, INPP5B, CAPN15, DNAAF3, RPL12, LRSAM1, ESCO2,
ZNF133, ZNF37A, MEX3A, LMNA, CCDC150, SSR2, B3GALNT2, TRUB1, ZNF552, AIRIM, SNAPC3, ZNF155, CCDC117, RAB1A, NDUFS2, RALGAPA2, TMEM127, CIAO1, RANGAP1, WRNIP1, ACP6, ZNF140, PES1, CLDND1, AP2B1,
POLR1B, PRKCI, SERPINI1, PDCD10, KAT7, ZNF227, HTRA2, ZNF530, SLMAP, POLR2E, ZNF587, VKORC1, SPDYE14, SPDYE10, CNOT4, CLINT1, RPL18A, NUP205, LMAN2, KPTN, WDTC1, SKP2, LMBRD2, CRADD, NDUFS3,
KBTBD4, TOGARAM1, KLHL28, ZNF571, ZNF540, MARS1, ARHGAP9, PEX26, GRWD1, CFAP95, LMTK3, COA3, CNTD1, XPO6, KAT2A, TRMT1L, SWT1, PRORP, PPP2R3C, BIRC5, ESPL1, PPP1R7, PASK, NAA38, CYB5D1,
PUS3, DDX25, YWHAG, UBA1, NICN1, ZNF573, UBE2V1, CCDC77, ZNF570, ZNF569, PSMA2, MRPL32, EXOSC4, POGLUT2, BIVM, STARD10, THAP4, RDH14, CEP97, AHCY, NUTF2, CENPT, MACC1, RPS26, ERI3,
RPL15, NKIRAS1, CC2D1A, BRME1, ZNF180, FBXW11, PPP2R5B, EXOC4, STX4, ZNF484, DTX2, MAMSTR, ZBTB7A, ACLY, EXO1, PSMC5, FTSJ3, RNF121, LOC100133315, ZNF485, SUGP1, MAU2, IMP4, VMA22, MEA1,
KLHDC3, DPM2, DPH2, HDAC8, CASTOR2, SPEF1, UFD1, CDC45, SCAMP4, HEXIM2, CSRNP2, ADAT3, SLC38A9, ZNF500, N4BP2L2, SSR3, ZNF284, ZUP1, FTL, TOR1A, BRMS1L, R3HCC1L, ZSWIM8, PSMB4, PSMB5,
KATNB1, ALG14, ZRANB3, R3HDM1, CFL1, EDEM2, ZNF599, ZNF584, THAP11, IFT70B, FSD1, CARS1, NOP16, HIGD2A, POLK, CERT1, TIMM22, PTBP1, RPP30, THAP1, RAB1B, GID4, ATPAF2, RPL6, L3MBTL2,
BCKDK, MED23, EMSY, ARMH3, ANKRD13A, LRGUK, TFAP4, GMPPA, ADO, ZNF550, PHF23, MRPL42, HIRIP3, ATL3, UBL7, ZNF582, RAD18, UQCRH, LRRC41, M6PR, KLRG1, ZNF274, ILF3, TMEM94, ING4,
PEAK1, HMG20A, ABLIM2, ZNF585A, ZNF74, DCTN2, ZFP91, LPXN, SHPK, DGAT1, CTNS, CSDE1, ZNF565, ZNF146, TSNAX, SHLD1, GBA1, SFXN5, IQGAP3, ZNF684, PRIM1, RAB5C, MARCHF5, CPEB3, PRKCSH,
GPR137, ODAD3, SLX1B, SLX1A, MYORG, BOLA2B, BOLA2, SMG5, IFT70A, ELP6, FAM53C, CDC25C, ATP6V0B, FDPS, ZNF24, SMIM30, RTTN, ZNF112, ABCC5, MAP3K10, ADAT1, FBXL18, WASHC3, WAPL, TRPC4AP,
NDUFB10, FARSA, ZNF219, C16orf86, GTF2I, RACGAP1, CCDC124, JARID2, BOLA2-SMG1P6, TMED10, TMEM33, TRIM16, ATG4B, STRN, NUF2, ABCB8, TMEM161A, WRAP53, TP53, ZFR, DCP1A, MRPS15, JRK, CWC25, FBXO9,
TBC1D31, CPEB4, FAM234B, ARPP19, IPO13, RPLP2, ZNF589, TMEM147, TRUB2, COQ4, SLC27A4, ZNF567, DNM2, ZNF283, TOE1, MUTYH, NAT1, NAPB, DNAJB13, ZMAT5, UQCR10, HSCB, CHEK2, MTRNR2L2, ZNF891,
ZNF10, UBXN8, ZNF451, RBBP9, DNAJC28, NFXL1, ZNF384, PLEKHA1, ZNF747, WDFY2, CALCOCO2, JTB, DNAJA3, SH2D6, ZNF446, ZNF84, SAP30, RPS20, ZNFX1, ZNF416, ATP13A2, LSM10, HSBP1, ZNF350, SNW1,
TMOD3, PRPF4, CDC26, ZNF286A, ZCWPW1, MEPCE, XPOT, HAUS6, KRR1, LHPP, EIF3CL, EIF3C, ARMC5, ZNF614, SERP1, EIF2A, ZDHHC16, EXOSC1, LRRC45, CENPX, SGF29, CSTF2T, BLOC1S5, BDH2, VPS16,
PCED1A, RPS27A, CLHC1, ZFP14, GSK3A, LMAN2L, TACO1, TTLL11, GPD1L, CTIF, LMNB2, ZFP37, PCIF1, MRPL21, IGHMBP2, DFFB, CEP104, TMED9, STX16, UCK1, DCAF1, ZSCAN5A, AP5S1, NUMA1, LRTOMT,
CDCA8, TBP, PSMB1, RBBP5, DEDD, ZNF624, IRF2BP1, ZNF772, UBXN4, METTL8, DCAF17, WDR24, ETFDH, C4orf46, DNAJC18, CRK, NPL, DHX30, SASS6, NDUFS7, SUCO, ZNF850, CAMLG, OPA1, DDA1,
NCOA3, FNTB, C1orf174, ZNF546, MAP2K6, DAAM1, TMEM214, NFATC2IP, TRMT10A, MTTP, GGPS1, ARID4B, MYL6B, WDR89, TOP3B, RBL1, SERTAD3, MVB12A, PPME1, C2CD3, DPF1, SF3B2, RCAN1, KATNAL1, MFN2,
SF3B5, USP30, ZNF418, MATCAP2, SNAPIN, PROSER3, PSMD4, WDCP, MEN1, SRRM2, MRPL44, SHMT2, PSENEN, KLHL24, RPS19, VPS45, VTI1B, SUCLG1, SSBP1, PRKN, PACRG, RBM6, ZNF773, CCAR2, SCYL3,
FBXO38, CC2D2B, PDIA5, ZNF260, ZNF460, CDC6, SRPRB, C7orf25, ZNF513, TSSK6, NDUFA13, SLC39A7, RXRB, ZNF782, SREK1IP1, CWC27, RAB7A, CLPP, SP4, SERBP1, CBX1, YIPF2, TIMM29, RDH11, NUP214,
TTC1, RAB3C, THOC3, SRCAP, LOC730183, WDR59, ARHGAP19, BAD, CCDC28A, PACC1, LLGL1, TRIP4, TPR, ODR4, ABRAXAS2, ZNF134, PPP1R14B, METTL17, TRIM23, TRAPPC13, SHLD3, DPAGT1, DRC7, ZNF223, SRSF2,
MFSD11, DNAJB12, TRIM16L, STK40, UBE2H, NR1H2, MRPL20, ZKSCAN5, RFX1, KBTBD8, PSMC3, FAM193B, SF3A3, TBC1D17, AKT1S1, RNF10, ZBTB45, UBAP2, SPAG8, POLRMT, ZFP1, ADCK1, IGSF9, MTMR9, SKIC3,
ARSK, ENTREP3, ZNF222, OVCA2, FCSK, CANT1, TARBP2, NME1-NME2, NME1, AMMECR1L, EXD2, ZNF548, TMEM258, FEN1, CDC25A, SF3B6, FAM228B, SZRD1, ARID5A, SEC13, TOR1AIP2, AQR, TMEM150A, CATSPERG, ZBTB17

Factor: SIX5 (SIX homeobox 5)
